microRNA set: Zfp579
Species: Mus musculus
Database: miEAA, miRTarBase mature

microRNAs (1):
- mmu-miR-34b-5p
